Organism: Homo sapiens
Source: Harmonizome dataset GO Biological Process Annotations 2023
Set type: biological process
Association: gene-biological process associations from curated gene annotations
Measurement: association by literature curation

Genes (28):
TPPP2, KIF2C, HDGFL3, STMND1, TPPP, KATNB1, KIF2B, CKAP5, STMN1, CPAP, STMN3, MAP4, NCKAP5L, KIF14, KIF2A, MAPT, ZNF207, KIF18B, MAP7D3, NCKAP5, STMN2, PIN1, KIF24, STMN4, FGF13,
KIF18A, TRPV4, TPPP3

Gene list: microtubule polymerization or depolymerization
Assembly or disassembly of microtubules by the addition or removal of tubulin heterodimers from a microtubule. (Gene Ontology, GO_0031109)
Link: http://amigo.geneontology.org/amigo/term/GO_0031109
